Organism: Homo sapiens
Source: Harmonizome dataset Reactome Pathways 2014
Set type: pathway

Genes (8):
- COASY (Coenzyme A synthase)
- PANK1 (pantothenate kinase 1)
- PANK2 (pantothenate kinase 2)
- PANK3 (pantothenate kinase 3)
- PANK4 (pantothenate kinase 4 (inactive))
- PPCDC (phosphopantothenoylcysteine decarboxylase)
- PPCS (phosphopantothenoylcysteine synthetase)
- SLC25A16 (solute carrier family 25 member 16)

Gene set: Coenzyme A biosynthesis
The chemical reactions and pathways resulting in the formation of coenzyme A, 3'-phosphoadenosine-(5')diphospho(4')pantatheine, an acyl carrier in many acylation and acyl-transfer reactions in which the intermediate is a thiol ester. (Gene Ontology, GO_0015937)
Link: http://www.reactome.org/PathwayBrowser/#/R-HSA-196783
